Gene set: MP_ABNORMAL_URINE_SODIUM_LEVEL
Species: Mus musculus
Database: MSigDB 2026.2.Mm, Mammalian Phenotype Ontology
Description: any change in the amount of sodium in the urine
Exact source: MP:0006274

Members (52):
- Abcg2 (ATP binding cassette subfamily G member 2 (Junior blood group))
- Adamts1 (ADAM metallopeptidase with thrombospondin type 1 motif 1)
- Adcy6 (adenylate cyclase 6)
- Agt (angiotensinogen)
- Agtr2 (angiotensin II receptor, type 2)
- Akr1b1 (aldo-keto reductase family 1 member B)
- Aqp1 (aquaporin 1)
- Bsnd (barttin CLCNK type accessory beta subunit)
- Clcn2 (chloride channel, voltage-sensitive 2)
- Clcnkb (chloride channel, voltage-sensitive Kb)
- Cldn2 (claudin 2)
- Cldn7 (claudin 7)
- Cltrn (collectrin, amino acid transport regulator)
- Col4a4 (collagen, type IV, alpha 4)
- Cybb (cytochrome b-245, beta polypeptide)
- Cyp2c23 (cytochrome P450, family 2, subfamily c, polypeptide 23)
- Drd2 (dopamine receptor D2)
- Drd3 (dopamine receptor D3)
- F2r (coagulation factor II thrombin receptor)
- Guca2b (guanylate cyclase activator 2b)
- Hsd11b2 (hydroxysteroid 11-beta dehydrogenase 2)
- Kcnj10 (potassium inwardly-rectifying channel, subfamily J, member 10)
- Kcnk5 (potassium channel, subfamily K, member 5)
- Lin7c (lin-7 homolog C, crumbs cell polarity complex component)
- Lrba (LPS-responsive beige-like anchor)
- Mas1 (MAS1 proto-oncogene, G protein-coupled receptor)
- Mmut (methylmalonyl-Coenzyme A mutase)
- Mpv17 (MpV17 mitochondrial inner membrane protein)
- Nr3c2 (nuclear receptor subfamily 3, group C, member 2)
- Pou3f3 (POU domain, class 3, transcription factor 3)
- Ptger1 (prostaglandin E receptor 1 (subtype EP1))
- Scnn1g (sodium channel, nonvoltage-gated 1 gamma)
- Sctr (secretin receptor)
- Sgk1 (serum/glucocorticoid regulated kinase 1)
- Slc12a1 (solute carrier family 12, member 1)
- Slc12a3 (solute carrier family 12, member 3)
- Slc2a9 (solute carrier family 2 (facilitated glucose transporter), member 9)
- Slc4a11 (solute carrier family 4, sodium bicarbonate transporter-like, member 11)
- Slc4a4 (solute carrier family 4 (anion exchanger), member 4)
- Slc5a2 (solute carrier family 5 (sodium/glucose cotransporter), member 2)
- Spp1 (secreted phosphoprotein 1)
- Stk39 (serine/threonine kinase 39)
- Stub1 (STIP1 homology and U-Box containing protein 1)
- Tfcp2l1 (transcription factor CP2-like 1)
- Tgfb1 (transforming growth factor, beta 1)
- Umod (uromodulin)
- Upk2 (uroplakin 2)
- Vav2 (vav guanine nucleotide exchange factor 2)
- Vav3 (vav guanine nucleotide exchange factor 3)
- Vdr (vitamin D (1,25-dihydroxyvitamin D3) receptor)
- Wnk1 (WNK lysine deficient protein kinase 1)
- Wnk4 (WNK lysine deficient protein kinase 4)
